Abnormal T-helper 2 Cell Differentiation MP:0008092
Mus musculus, Enrichr library MGI Mammalian Phenotype Level 4 2024

Set type: genes associated with a phenotype
Resource: http://www.informatics.jax.org/

Genes (14):
Il4, Stat6, Bhlhe41, Map4k3, Il17ra, Il13, Batf, Col10a1, Tslp, Icosl, Rsad2, C3ar1, Slc1a5, Cish
